Set: PMC6498619 F3
Species: Homo sapiens
Database: Enrichr library PFOCR Pathways 2023
Study: PMC6498619
Set type: genes read from a pathway figure of a published paper
Resource: https://pfocr.wikipathways.org/

Genes (10):
- INS (insulin)
- INS2
- IGF1 (insulin like growth factor 1)
- AKT1 (AKT serine/threonine kinase 1)
- TSC2 (TSC complex subunit 2)
- TSC1 (TSC complex subunit 1)
- FOXO3 (forkhead box O3)
- FOXO1 (forkhead box O1)
- RHEB (Ras homolog, mTORC1 binding)
- FOXO4 (forkhead box O4)
